# phosphatidylinositol-3,4,5-trisphosphate 3-phosphatase activity

Organism: Danio rerio
Source: Gene Ontology annotations
Aspect: molecular function
Evidence codes: IBA biological aspect of ancestor; IEA electronic annotation

Catalysis of the reaction: phosphatidylinositol-3,4,5-trisphosphate + H2O = phosphatidylinositol-4,5-bisphosphate + phosphate.

Genes annotated directly (2):
- ptena (phosphatase and tensin homolog A): enables, IEA; IBA
- ptenb (phosphatase and tensin homolog B): enables, IEA

Identifier: GO:0016314
Synonyms: PI(3)P 3-phosphatase activity; PI(3,4,5)P3 3-phosphatase activity; PtdIns(3,4,5)P3 3-phosphatase activity
Parent terms: is a phosphatidylinositol trisphosphate phosphatase activity
